Gene set: dermoid cyst
Species: Homo sapiens
Database: Harmonizome dataset DISEASES Text-mining Gene-Disease Association Evidence Scores
Set type: disease
Association: gene-disease associations from automated text-mining of biomedical literature
Measurement: association by text-mining

Genes (54):
KRT20 KRT7 CDX2 AFP CYS1 TG SYP ENO2 GPX7 NODAL NOTCH1 CHGA MUC2 PYY MUC6 UBIAD1 POLK KLF4 MUC5B POU5F1B TP53 CLEC3B OR10A4 NANOG MNX1
KLK7 POU5F1 NAPSA GFAP CALB2 NKX2-1 ENPP2 KRT19 HMGA1 LALBA CLEC2A NRAS PITX2 KRAS SKP1 NCAM1 AVPR2 HRAS PTHLH SMUG1 LARS1 CALD1 CDKN2A GSTM2 IL6R
ELP1 FTL FTH1 POMC
